Organism: Mus musculus
Source: Mouse Genome Informatics, Mammalian Phenotype annotations of single-gene genotypes

Genes whose perturbation gives this phenotype (4):
- Prap1 (proline-rich acidic protein 1): Prap1<tm1Lex>/Prap1<tm1Lex> PMID:32629119
- Tsn (translin): Tsn<tm1Jmat>/Tsn<tm1Jmat> PMID:18239274
- Ociad1 (OCIA domain containing 1): Ociad1<tm1.1Msin>/Ociad1<tm1.1Msin> PMID:30952670
- Ercc2 (excision repair cross-complementing rodent repair deficiency, complementation group 2): Ercc2<Mhdarco15>/Ercc2<+> PMID:25951169

Further genes annotated to more specific terms (136):
- E2f1 (E2F transcription factor 1)
- Il10 (interleukin 10)
- Cradd (CASP2 and RIPK1 domain containing adaptor with death domain)
- Mus81 (MUS81 structure-specific endonuclease subunit)
- Spindoc (spindlin interactor and repressor of chromatin binding)
- Fen1 (flap structure specific endonuclease 1)
- Paxip1 (PAX interacting (with transcription-activation domain) protein 1)
- H2ax (H2A.X variant histone)
- Nabp2 (nucleic acid binding protein 2)
- Mc1r (melanocortin 1 receptor)
- Pnp (purine-nucleoside phosphorylase)
- Cul9 (cullin 9)
- Tyr (tyrosinase)
- Mcm8 (minichromosome maintenance 8 homologous recombination repair factor)
- Chek2 (checkpoint kinase 2)
- Immt (inner membrane protein, mitochondrial)
- Stat6 (signal transducer and activator of transcription 6)
- Ddias (DNA damage-induced apoptosis suppressor)
- Trp73 (transformation related protein 73)
- Lig4 (ligase IV, DNA, ATP-dependent)
- Per2 (period circadian clock 2)
- Sod2 (superoxide dismutase 2, mitochondrial)
- Cdkn1a (cyclin dependent kinase inhibitor 1A)
- Elavl1 (ELAV like RNA binding protein 1)
- Usp4 (ubiquitin specific peptidase 4)
- Tnfrsf10b (tumor necrosis factor receptor superfamily, member 10b)
- Mdc1 (mediator of DNA damage checkpoint 1)
- Ercc3 (excision repair cross-complementing rodent repair deficiency, complementation group 3)
- Mdm2 (MDM2 proto-oncogene)
- Mre11a (MRE11A homolog A, double strand break repair nuclease)
- Rad54l (RAD54 like (S. cerevisiae))
- Xrcc4 (X-ray repair complementing 4)
- Smc1a (structural maintenance of chromosomes 1A)
- Trp53bp2 (transformation related protein 53 binding protein 2)
- Mcm9 (minichromosome maintenance 9 homologous recombination repair factor)
- Kitl (kit ligand)
- Cdkn2a (cyclin dependent kinase inhibitor 2A)
- Wee1 (WEE 1 homolog 1 (S. pombe))
- Bin3 (bridging integrator 3)
- Ddb2 (damage specific DNA binding protein 2)
- Hells (helicase, lymphoid specific)
- Cops6 (COP9 signalosome subunit 6)
- Xrcc2 (X-ray repair complementing 2)
- Polh (polymerase (DNA directed), eta (RAD 30 related))
- Mxd3 (Max dimerization protein 3)
- Rassf1 (Ras association (RalGDS/AF-6) domain family member 1)
- Swap70 (SWA-70 protein)
- Ninj1 (ninjurin 1)
- Xpc (xeroderma pigmentosum, complementation group C)
- Rad51d (RAD51 paralog D)
- Nhej1 (non-homologous end joining factor 1)
- Bid (BH3 interacting domain death agonist)
- Sirt6 (sirtuin 6)
- Rnf168 (ring finger protein 168)
- Mcph1 (microcephaly, primary autosomal recessive 1)
- Dclre1c (DNA cross-link repair 1C)
- Apex2 (apurinic/apyrimidinic endonuclease 2)
- Jam2 (junction adhesion molecule 2)
- Rif1 (replication timing regulatory factor 1)
- Xpa (xeroderma pigmentosum, complementation group A)
- Crebbp (CREB binding protein)
- Abraxas1 (BRCA1 A complex subunit)
- Brca1 (breast cancer 1, early onset)
- Parp1 (poly (ADP-ribose) polymerase family, member 1)
- Gpx1 (glutathione peroxidase 1)
- Fancd2 (Fanconi anemia, complementation group D2)
- Sirt1 (sirtuin 1)
- Ing1 (inhibitor of growth family, member 1)
- Prkdc (protein kinase, DNA activated, catalytic polypeptide)
- Rad9b (RAD9 checkpoint clamp component B)
- Dino (damage induced long noncoding RNA)
- Mta1 (metastasis associated 1)
- Pmaip1 (phorbol-12-myristate-13-acetate-induced protein 1)
- Kmt2e (lysine (K)-specific methyltransferase 2E)
- Trp53 (transformation related protein 53)
- Gpx4 (glutathione peroxidase 4)
- Hint1 (histidine triad nucleotide binding protein 1)
- Cyren (cell cycle regulator of NHEJ)
- Perp (PERP, TP53 apoptosis effector)
- Apex1 (apurinic/apyrimidinic endonuclease 1)
- Casp9 (caspase 9)
- Rad50 (RAD50 double strand break repair protein)
- Erc1 (ELKS/RAB6-interacting/CAST family member 1)
- Apbb1 (amyloid beta precursor protein binding family B member 1)
- Tsnax (translin-associated factor X)
- Ip6k2 (inositol hexaphosphate kinase 2)
- Rbm38 (RNA binding motif protein 38)
- Brca2 (breast cancer 2, early onset)
- Ptgs1 (prostaglandin-endoperoxide synthase 1)
- Rnf126 (ring finger protein 126)
- H1f2 (H1.2 linker histone, cluster member)
- Ewsr1 (Ewing sarcoma breakpoint region 1)
- Parg (poly (ADP-ribose) glycohydrolase)
- Map2k6 (mitogen-activated protein kinase kinase 6)
- Ccng1 (cyclin G1)
- Parp2 (poly (ADP-ribose) polymerase family, member 2)
- Cdc25a (cell division cycle 25A)
- Ptpn6 (protein tyrosine phosphatase, non-receptor type 6)
- Ddx39b (DEAD box helicase 39b)
- Bad (BCL2-associated agonist of cell death)
- Rnf8 (ring finger protein 8)
- Xrcc6 (X-ray repair cross complementing 6)
- Ptch1 (patched 1)
- Trp53bp1 (transformation related protein 53 binding protein 1)
- Nos2 (nitric oxide synthase 2, inducible)
- Paxx (non-homologous end joining factor)
- Mtf1 (metal response element binding transcription factor 1)
- Scai (suppressor of cancer cell invasion)
- Tigar (Trp53 induced glycolysis regulatory phosphatase)
- Pten (phosphatase and tensin homolog)
- Rad54b (RAD54 homolog B (S. cerevisiae))
- Hmgn1 (high mobility group nucleosomal binding domain 1)
- Uimc1 (ubiquitin interaction motif containing 1)
- Snai2 (snail family zinc finger 2)
- Eef1a2 (eukaryotic translation elongation factor 1 alpha 2)
- Ang (angiogenin, ribonuclease, RNase A family, 5)
- Mdm4 (MDM4 regulator of p53)
- Parp14 (poly (ADP-ribose) polymerase family, member 14)
- Gadd45a (growth arrest and DNA-damage-inducible 45 alpha)
- Rnf7 (ring finger protein 7)
- Cycs (cytochrome c, somatic)
- Nbn (nibrin)
- Pml (promyelocytic leukemia)
- Stk38 (serine/threonine kinase 38)
- Rpl27a (ribosomal protein L27A)
- Rad51 (RAD51 recombinase)
- Chd2 (chromodomain helicase DNA binding protein 2)
- Bbc3 (BCL2 binding component 3)
- Usp1 (ubiquitin specific peptidase 1)
- Kcnj8 (potassium inwardly-rectifying channel, subfamily J, member 8)
- Fus (fused in sarcoma)
- Trp63 (transformation related protein 63)
- Atm (ataxia telangiectasia mutated)
- Akt1 (Akt serine/threonine kinase 1)
- Ercc8 (excision repaiross-complementing rodent repair deficiency, complementation group 8)
- Xrcc5 (X-ray repair complementing 5)

Phenotype: abnormal response to radiation
any anomaly in the physiological changes induced by ionizing radiation such as UV light, X-rays, or gamma rays
Identifier: MP:0012734
Parent terms: is a abnormal metabolism
Child terms with annotated genes: increased incidence of tumors by ionizing radiation induction (16); increased incidence of tumors by UV-induction (9); decreased incidence of tumors by ionizing radiation induction (2); decreased incidence of tumors by UV induction (1); abnormal cellular response to radiation (102); abnormal mortality induced by ionizing radiation (55)
